Organism: Homo sapiens
Source: Enrichr library lncHUB lncRNA Co-Expression
Set type: genes whose expression correlates most with the named gene across public RNA-seq samples
Resource: https://amp.pharm.mssm.edu/lnchub/

Genes (100):
- A1BG (alpha-1-B glycoprotein)
- A1CF (APOBEC1 complementation factor)
- ABCC6 (ATP binding cassette subfamily C member 6)
- ABCG5 (ATP binding cassette subfamily G member 5)
- ABCG8 (ATP binding cassette subfamily G member 8)
- ADH1A (alcohol dehydrogenase 1A (class I), alpha polypeptide)
- AFM (afamin)
- AGXT (alanine--glyoxylate aminotransferase)
- AKR1D1 (aldo-keto reductase family 1 member D1)
- ALB (albumin)
- AMBP (alpha-1-microglobulin/bikunin precursor)
- ANG (angiogenin)
- ANGPTL3 (angiopoietin like 3)
- APOA5 (apolipoprotein A5)
- APOC3 (apolipoprotein C3)
- APOF (apolipoprotein F)
- APOH (apolipoprotein H)
- ARG1 (arginase 1)
- ARID3C (AT-rich interaction domain 3C)
- ASGR1 (asialoglycoprotein receptor 1)
- C6 (complement C6)
- C8A (complement C8 alpha chain)
- C8B (complement C8 beta chain)
- CFHR1 (complement factor H related 1)
- CFHR2 (complement factor H related 2)
- CFHR4 (complement factor H related 4)
- CPB2 (carboxypeptidase B2)
- CPN2 (carboxypeptidase N subunit 2)
- CYP2C8 (cytochrome P450 family 2 subfamily C member 8)
- CYP2C9 (cytochrome P450 family 2 subfamily C member 9)
- CYP4A22 (cytochrome P450 family 4 subfamily A member 22)
- CYP4F2 (cytochrome P450 family 4 subfamily F member 2)
- CYP8B1 (cytochrome P450 family 8 subfamily B member 1)
- DAO (D-amino acid oxidase)
- F11 (coagulation factor XI)
- F12 (coagulation factor XII)
- F13B (coagulation factor XIII B chain)
- F2 (coagulation factor II, thrombin)
- F7 (coagulation factor VII)
- F9 (coagulation factor IX)
- FETUB (fetuin B)
- FTCD (formimidoyltransferase cyclodeaminase)
- GBP7 (guanylate binding protein 7)
- GC (GC vitamin D binding protein)
- GCKR (glucokinase regulator)
- GLYCTK (glycerate kinase)
- GYS2 (glycogen synthase 2)
- HAAO (3-hydroxyanthranilate 3,4-dioxygenase)
- HAO1 (hydroxyacid oxidase 1)
- HPR (haptoglobin-related protein)
- HPX (hemopexin)
- HRG (histidine rich glycoprotein)
- HSD17B13 (hydroxysteroid 17-beta dehydrogenase 13)
- HSD17B6 (hydroxysteroid 17-beta dehydrogenase 6)
- IL27 (interleukin 27)
- INHBC (inhibin subunit beta C)
- ITIH1 (inter-alpha-trypsin inhibitor heavy chain 1)
- ITIH3 (inter-alpha-trypsin inhibitor heavy chain 3)
- ITIH4 (inter-alpha-trypsin inhibitor heavy chain 4)
- KLKB1 (kallikrein B1)
- KNG1 (kininogen 1)
- LEAP2 (liver enriched antimicrobial peptide 2)
- LPA (lipoprotein(a))
- MASP2 (MBL associated serine protease 2)
- MAT1A (methionine adenosyltransferase 1A)
- MST1 (macrophage stimulating 1)
- MTHFS (methenyltetrahydrofolate synthetase)
- NR1I3 (nuclear receptor subfamily 1 group I member 3)
- PFKFB1 (6-phosphofructo-2-kinase/fructose-2,6-biphosphatase 1)
- PIPOX (pipecolic acid and sarcosine oxidase)
- PLG (plasminogen)
- PLGLB1 (plasminogen like B1)
- PLGLB2 (plasminogen like B2)
- PON1 (paraoxonase 1)
- PROC (protein C, inactivator of coagulation factors Va and VIIIa)
- PROZ (protein Z, vitamin K dependent plasma glycoprotein)
- PXMP2 (peroxisomal membrane protein 2)
- RBP4 (retinol binding protein 4)
- RDH16 (retinol dehydrogenase 16)
- SAA4 (serum amyloid A4, constitutive)
- SARDH (sarcosine dehydrogenase)
- SERPINA10 (serpin family A member 10)
- SERPINA4 (serpin family A member 4)
- SERPINC1 (serpin family C member 1)
- SERPIND1 (serpin family D member 1)
- SERPINF2 (serpin family F member 2)
- SLC10A1 (solute carrier family 10 member 1)
- SLC22A1 (solute carrier family 22 member 1)
- SLC22A25 (solute carrier family 22 member 25)
- SLC22A7 (solute carrier family 22 member 7)
- SLC25A20 (solute carrier family 25 member 20)
- SLC27A5 (solute carrier family 27 member 5)
- SLC38A3 (solute carrier family 38 member 3)
- SLC38A4 (solute carrier family 38 member 4)
- SLCO1B1 (solute carrier organic anion transporter family member 1B1)
- SPRYD4 (SPRY domain containing 4)
- ST20-MTHFS (ST20-MTHFS readthrough)
- TFR2 (transferrin receptor 2)
- UGT2B10 (UDP glucuronosyltransferase family 2 member B10)
- UPB1 (beta-ureidopropionase 1)

Set: LINC02766
